# AEBP1 (AE binding protein 1)

Organism: Homo sapiens
Source: ChEA3 tissue library, brain
Content: genes co-expressed with the factor in samples of this tissue

Co-expressed genes (300):
YKT6, CHI3L2, SERPINA3, VEGFA, PCDHGB2, CEBPD, ZFP36, FAM20C, C3, C1QB, C4B, C4A, LAPTM5, C1QA, TIMP2, FCGBP, C1QC, DBNL, FCGR3A, TRIM47, GBP2, CD14, CD74, AQP1, CTSB,
CHPF, FMOD, LTBP3, ENTPD2, AC004951.5, C1R, HLA-DRB1, CD99, SDC3, GPNMB, APOE, EFEMP2, MAOB, LAMB2, MRC2, SELENON, C1QTNF5, SPDYE1, LRP1, ITGB4, NUCB1, NAMPT, CLU, DDR1, GFAP,
COL16A1, APLN, HLA-C, SCARF2, GADD45B, FCGRT, PRKCSH, MLC1, CD81, PLA2G2A, PLXNB2, PARVG, HLA-DRB4, HLA-E, PLTP, TTYH3, CD163, HLA-A, MARCO, EMILIN1, ITPKB, RGS1, C1S, PCDHGC3, ITM2C,
HCLS1, IBSP, C4B_2, HLA-DRA, CHI3L1, GDF1, CERS1, ARFGAP1, DCN, TREML1, CSF1R, PDGFRB, TIMP3, ZYX, PBXIP1, TYROBP, TPP1, PLXND1, SLC12A4, CCL18, CSPG4, JUNB, CLIP2, SIGLEC1, MICALL2,
FKBP10, RHOB, MYO9B, IGFBP7, C1QL1, SAA1, ARAP1, NNMT, ACADVL, BCAN, MMP14, SEC61A1, F3, SLCO2B1, HLA-DPA1, CTSD, TMEM259, KIAA0040, OBSL1, ITGA7, GPC1, P4HB, SERPINA1, APOC1, PLEC,
RRBP1, COL4A2, S100A9, CALR, SPARC, APLNR, PSAP, SEC61G, SCARA3, PRRC2A, LRP10, MAN2B1, DMPK, TREM2, SULF2, MEGF8, INTS1, CLIC4, CD53, LENG8, AGRN, COL8A2, POLM, LAMP1, BCL6,
ARHGAP4, INPPL1, PLVAP, FADS2, GRN, FBLN5, CYBA, COL18A1, FCGR1A, ITGB2, SPEG, NFE2L1, CCR1, TSC22D4, OLFM2, RHOC, MTSS2, MT2A, APLP2, PGAM2, CST3, GANAB, FIBIN, SEPTIN9, PFKFB3,
PER1, CTSZ, SNRNP70, ALOX5AP, LMO2, MSN, ERF, DPP7, TNRC18, POLD2, PEA15, PLAAT4, ITGAV, HTRA1, ADGRA2, CXCL13, EML3, ATN1, PGGHG, IDUA, MXRA8, THBS2, GAA, IGFBP2, ELN,
RUSF1, ITGAM, ARHGDIA, DAG1, TMEM132A, BSG, GJA1, PLCG1, GALNT15, NCOR2, PMP2, LGALS9, NUMA1, LGALS3BP, ARHGEF1, IFI30, PARP10, PIK3R5, DCLK2, CD300A, ANAPC2, TGFB1, GNA12, TFE3, RAB5C,
PKN1, AGT, TMIGD3, CIC, IGLV1-40, RGL2, RAVER1, TYMP, MAT2A, NFIX, SMOX, PLXNB1, SH3TC1, COL6A2, SERPINH1, COL1A1, TLN1, SCARB2, ZNF865, STAT3, BHLHE40, BMP1, GASK1B, CNOT12, WDR6,
COL4A1, GSN, LTBP4, ANGPTL4, AKT1, MCL1, HLA-DMB, HLA-B, NAGLU, HMOX1, KCTD12, POLR2A, APBB1IP, MAN1B1, NLGN2, NLRP1, HLA-DPB1, GNAI2, ADCYAP1R1, LLGL1, LAMA5, APOC2, TIMP1, ENTREP1, NRBP2,
APOC4-APOC2, CYBB, ATP1B2, PTK7, PLD3, FSCN1, NDST1, EMP1, ADAM33, SPP1, CADM4, SCAF1, SASH3, ABI3, PLOD1, COPZ2, FLNA, FNDC1, TMEM94, SLC44A2, SPI1, TNS1, AHCYL1, F13A1, PREX1
